# establishment or maintenance of microtubule cytoskeleton polarity

Organism: Sus scrofa
Source: Gene Ontology annotations
Aspect: biological process
Evidence codes: IBA biological aspect of ancestor; IEA electronic annotation

Any cellular process that results in the specification, formation or maintenance of polarized microtubule-based cytoskeletal structures.

Genes annotated directly (2):
- CKAP5 (cytoskeleton associated protein 5): involved in, IEA; IBA
- KIF2C (kinesin family member 2C): involved in, IEA

Identifier: GO:0030951
Parent terms: is a microtubule cytoskeleton organization; is a establishment or maintenance of cytoskeleton polarity
